Set: Ionotropic activity of Kainate Receptors
Species: Homo sapiens
Database: Harmonizome dataset Reactome Pathways 2014
Link: http://www.reactome.org/PathwayBrowser/#/R-HSA-451306
Set type: pathway

Genes (10):
- CALM1 (calmodulin 1)
- DLG1 (discs large MAGUK scaffold protein 1)
- DLG3 (discs large MAGUK scaffold protein 3)
- DLG4 (discs large MAGUK scaffold protein 4)
- GRIK1 (glutamate ionotropic receptor kainate type subunit 1)
- GRIK2 (glutamate ionotropic receptor kainate type subunit 2)
- GRIK3 (glutamate ionotropic receptor kainate type subunit 3)
- GRIK4 (glutamate ionotropic receptor kainate type subunit 4)
- GRIK5 (glutamate ionotropic receptor kainate type subunit 5)
- NCALD (neurocalcin delta)
